Organism: Homo sapiens
Source: Harmonizome dataset GeneRIF Biological Term Annotations
Set type: biological term
Association: gene-biological term associations from literature-supported statements describing functions of genes
Measurement: association by literature curation

Genes (116):
RAC1, NFKB1, TNFSF10, ALB, CCR2, ECE1, FOXO3, AKT3, PLAUR, SLC10A2, FAS, PIK3CA, MALAT1, BIRC5, RPS6KB1, VCAM1, NOS3, FOXC2, SP1, PTGS2, MAP2K4, CCND1, LIPE, ABCC3, MIR200C,
TP53, ARNT, CHI3L1, MTOR, MAPK3, REN, CASP9, MUC5AC, PPARG, CDKN1A, APP, SCARB1, SULT1A1, IGF1R, CISD1, SOCS3, MMP9, PPARA, ABCG1, CYCS, ERBB2, RB1, ICAM1, TNFRSF10B, BCL2,
THBS1, PRKCD, GSK3B, NCF1, CDC42, APEX1, ITGB3, IGF2, AQP3, ITGAV, DAPK1, VEGFA, NFE2L2, LMNA, RELA, PELP1, HGS, F3, PROS1, BRCA1, SULT1E1, PRKN, ESR1, TNF, GDF15,
AKT1, NQO2, SMAD4, MAT2B, SLC2A1, AGT, KLRK1, PNPLA2, CYP19A1, RECK, RPS19BP1, MIR21, JUN, ELAVL1, ESR2, IL1B, PRKAA1, BAX, STAT3, SOD2, AGER, CYP7A1, ERCC1, AR, CASP3,
PLAU, XIAP, MMP3, CYP1B1, TGM2, SIRT1, HHIP, NQO1, HPN, TNFRSF10A, ABCG2, MAPK1, FOXO1, EEF1A2, CASP6, DUSP10

Set: resveratrol
